Gene set: Barmah Forest virus excised_polyprotein 1..742
Species: Homo sapiens
Database: Enrichr library Virus-Host PPI P-HIPSTer 2020
Set type: human proteins that interact, or are predicted to interact, with a virus or viral protein
Resource: http://phipster.org/

Genes (18):
- BAG3 (BAG cochaperone 3)
- CDK2 (cyclin dependent kinase 2)
- CSNK2A1 (casein kinase 2 alpha 1)
- CTNNB1 (catenin beta 1)
- GRB2 (growth factor receptor bound protein 2)
- ITGA4 (integrin subunit alpha 4)
- SFN (stratifin)
- STAT1 (signal transducer and activator of transcription 1)
- STAT3 (signal transducer and activator of transcription 3)
- TERF2 (telomeric repeat binding factor 2)
- TRIB3 (tribbles pseudokinase 3)
- VHL (von Hippel-Lindau tumor suppressor)
- YWHAB (tyrosine 3-monooxygenase/tryptophan 5-monooxygenase activation protein beta)
- YWHAE (tyrosine 3-monooxygenase/tryptophan 5-monooxygenase activation protein epsilon)
- YWHAG (tyrosine 3-monooxygenase/tryptophan 5-monooxygenase activation protein gamma)
- YWHAH (tyrosine 3-monooxygenase/tryptophan 5-monooxygenase activation protein eta)
- YWHAQ (tyrosine 3-monooxygenase/tryptophan 5-monooxygenase activation protein theta)
- YWHAZ (tyrosine 3-monooxygenase/tryptophan 5-monooxygenase activation protein zeta)
